Organism: Macaca mulatta
Source: Gene Ontology annotations
Aspect: biological process
Evidence codes: IEA electronic annotation

Genes annotated directly (2):
- TGFBR3 (transforming growth factor beta receptor 3): involved in, IEA
- NPR2 (natriuretic peptide receptor 2): involved in, IEA

Further genes annotated to more specific terms (3):
EDN1 LHCGR EDNRA

GO term: response to luteinizing hormone
Any process that results in a change in state or activity of a cell or an organism (in terms of movement, secretion, enzyme production, gene expression, etc.) as a result of a luteinizing hormone stimulus.
Identifier: GO:0034699
Synonyms: response to luteinizing hormone stimulus
Parent terms: is a response to gonadotropin; is a response to peptide hormone
Child terms with annotated genes: cellular response to luteinizing hormone stimulus (3)
